Organism: Homo sapiens
Source: Harmonizome dataset MiRTarBase microRNA Targets
Set type: microRNA
Association: target gene-microRNA associations from low-throughput or high-throughput microRNA targeting studies
Measurement: association by data aggregation

Genes (44):
- RAD21 (RAD21 cohesin complex component)
- RPIA (ribose 5-phosphate isomerase A)
- MTSS2 (MTSS I-BAR domain containing 2)
- MDM4 (MDM4 regulator of p53)
- BZW2 (basic leucine zipper and W2 domains 2)
- PSAP (prosaposin)
- GBA1 (glucosylceramidase beta 1)
- TARS1 (threonyl-tRNA synthetase 1)
- UHRF1 (ubiquitin like with PHD and ring finger domains 1)
- ATF6 (activating transcription factor 6)
- SRGAP2 (SLIT-ROBO Rho GTPase activating protein 2)
- MCFD2 (multiple coagulation factor deficiency 2, ER cargo receptor complex subunit)
- ACSS1 (acyl-CoA synthetase short chain family member 1)
- AACS (acetoacetyl-CoA synthetase)
- PI4KB (phosphatidylinositol 4-kinase beta)
- RRN3 (RNA polymerase I transcription factor RRN3)
- CYTH2 (cytohesin 2)
- TLE1 (TLE family member 1, transcriptional corepressor)
- RPL37 (ribosomal protein L37)
- GOLGA7 (golgin A7)
- HSD17B12 (hydroxysteroid 17-beta dehydrogenase 12)
- BRAF (B-Raf proto-oncogene, serine/threonine kinase)
- MPST (mercaptopyruvate sulfurtransferase)
- TMC7 (transmembrane channel like 7)
- CDK6 (cyclin dependent kinase 6)
- PPIAL4G (peptidylprolyl isomerase A like 4G)
- BCOR (BCL6 corepressor)
- AGL (amylo-alpha-1,6-glucosidase and 4-alpha-glucanotransferase)
- TMEM33 (transmembrane protein 33)
- SATB1 (SATB homeobox 1)
- IL1A (interleukin 1 alpha)
- PSMA2 (proteasome 20S subunit alpha 2)
- HNRNPA2B1 (heterogeneous nuclear ribonucleoprotein A2/B1)
- RABL6 (RAB, member RAS oncogene family like 6)
- TNPO2 (transportin 2)
- PDHA1 (pyruvate dehydrogenase E1 subunit alpha 1)
- ENAH (ENAH actin regulator)
- SOX4 (SRY-box transcription factor 4)
- HNRNPM (heterogeneous nuclear ribonucleoprotein M)
- IRS4 (insulin receptor substrate 4)
- ACSL1 (acyl-CoA synthetase long chain family member 1)
- DCUN1D2 (defective in cullin neddylation 1 domain containing 2)
- HNRNPUL1 (heterogeneous nuclear ribonucleoprotein U like 1)
- EIF3I (eukaryotic translation initiation factor 3 subunit I)

Gene set: hsa-miR-191-5p
Link: http://mirtarbase.mbc.nctu.edu.tw/php/detail.php?mirtid=MIRT006570
